# MHC CLASS I DEFICIENCY 1

Organism: Homo sapiens
Source: Rat Genome Database disease ontology annotations
Evidence codes: IAGP association of genotype and phenotype

Genes annotated directly (3):
- TAP1 (transporter 1, ATP binding cassette subfamily B member): IAGP from ClinVar; IAGP from OMIM; IAGP from ClinVar PMID:10074494; 3 more
- TAP2 (transporter 2, ATP binding cassette subfamily B member): IAGP from ClinVar PMID:24033266; IAGP from ClinVar PMID:25741868; IAGP from ClinVar PMID:28492532
- TAPBP (TAP binding protein): IAGP from ClinVar PMID:24033266; IAGP from ClinVar PMID:25741868; IAGP from ClinVar PMID:28492532

Identifier: DOID:9009393
Synonyms: MHC1D1
Parent terms: is a MHC class I deficiency
